Disease: long QT syndrome 8
Species: Caenorhabditis elegans
Database: Alliance of Genome Resources disease annotations
Description: A long QT syndrome characterized by a prolonged QT interval and polymorphic ventricular tachycardia (torsades de pointes) that has material basis in heterozygous mutation in the CACNA1C gene on chromosome 12p13.33.
Identifier: DOID:0110649
Synonyms: LQT8
Parent terms: is a autosomal dominant disease; is a long QT syndrome
Evidence codes: IEA electronic annotation

Associated genes (1):
- egl-19 (Voltage-dependent L-type calcium channel subunit alpha): implicated via orthology, IEA based on CACNA1C (Hsa)
